# neurodegeneration with brain iron accumulation 4

Organism: Xenopus laevis
Source: Alliance of Genome Resources disease annotations
Evidence codes: IEA electronic annotation

A neurodegeneration with brain iron accumulation that has material basis in autosomal recessive inheritance of mutation in the C19orf12 gene on chromosome 19q12.

Associated genes (1):
- c4h19orf12.S (chromosome 4 C19orf12 homolog S homeolog): implicated via orthology, IEA based on C19orf12 (Hsa)

Identifier: DOID:0110738
Synonyms: MITOCHONDRIAL PROTEIN-ASSOCIATED NEURODEGENERATION; MPAN; NBIA4; NBIA due to C19orf12 mutation; neurodegeneration with brain iron accumulation due to C19orf12 mutation; neurodegeneration with brain iron accumulation type 4
Parent terms: is a autosomal recessive disease; is a neurodegeneration with brain iron accumulation
